Set: RPS19
Species: Homo sapiens
Database: Enrichr library huMAP
Set type: proteins that physically interact with the named protein or belong to its complex
Resource: http://proteincomplexes.org/

Genes (80):
- RPS3 (ribosomal protein S3)
- NOL6 (nucleolar protein 6)
- RPS25 (ribosomal protein S25)
- NPM1 (nucleophosmin 1)
- RPLP0 (ribosomal protein lateral stalk subunit P0)
- RPL24 (ribosomal protein L24)
- RPF2 (ribosome production factor 2 homolog)
- RPL6 (ribosomal protein L6)
- RPS13 (ribosomal protein S13)
- RPL12 (ribosomal protein L12)
- G3BP1 (G3BP stress granule assembly factor 1)
- RPS27 (ribosomal protein S27)
- PES1 (pescadillo ribosomal biogenesis factor 1)
- RPL36 (ribosomal protein L36)
- RPL11 (ribosomal protein L11)
- RPL14 (ribosomal protein L14)
- UBA52 (ubiquitin A-52 residue ribosomal protein fusion product 1)
- YBX1 (Y-box binding protein 1)
- RPL7A (ribosomal protein L7a)
- HNRNPU (heterogeneous nuclear ribonucleoprotein U)
- HNRNPC (heterogeneous nuclear ribonucleoprotein C)
- RPL22 (ribosomal protein L22)
- RPL35A (ribosomal protein L35a)
- RIOX2 (ribosomal oxygenase 2)
- MTHFD1 (methylenetetrahydrofolate dehydrogenase, cyclohydrolase and formyltetrahydrofolate synthetase 1)
- RPS12 (ribosomal protein S12)
- RPS17 (ribosomal protein S17)
- ZNF622 (zinc finger protein 622)
- RPL10 (ribosomal protein L10)
- DDX47 (DEAD-box helicase 47)
- RPS7 (ribosomal protein S7)
- RPL39 (ribosomal protein L39)
- RPL26 (ribosomal protein L26)
- EBNA1BP2 (EBNA1 binding protein 2)
- RPL9 (ribosomal protein L9)
- RPLP2 (ribosomal protein lateral stalk subunit P2)
- RPS9 (ribosomal protein S9)
- EIF3B (eukaryotic translation initiation factor 3 subunit B)
- RPL7 (ribosomal protein L7)
- RPL30 (ribosomal protein L30)
- RPL23A (ribosomal protein L23a)
- MPG (N-methylpurine DNA glycosylase)
- FBL (fibrillarin rRNA 2'-O-methyltransferase)
- RPL21 (ribosomal protein L21)
- TSR1 (TSR1 ribosome maturation factor)
- RPL10A (ribosomal protein L10a)
- RPS23 (ribosomal protein S23)
- SND1 (staphylococcal nuclease and tudor domain containing 1)
- NSUN2 (NOP2/Sun RNA methyltransferase 2)
- MYH7B (myosin heavy chain 7B)
- RPS3A (ribosomal protein S3A)
- RPS15 (ribosomal protein S15)
- MTHFD1L (methylenetetrahydrofolate dehydrogenase (NADP+ dependent) 1 like)
- SLC25A5 (solute carrier family 25 member 5)
- SLC25A6 (solute carrier family 25 member 6)
- RPL27 (ribosomal protein L27)
- RPS4X (ribosomal protein S4 X-linked)
- RPL15 (ribosomal protein L15)
- RPL3 (ribosomal protein L3)
- RPS5 (ribosomal protein S5)
- RPS14 (ribosomal protein S14)
- SSB (small RNA binding exonuclease protection factor La)
- RPS15A (ribosomal protein S15a)
- RRBP1 (ribosome binding protein 1)
- RPL35 (ribosomal protein L35)
- RPL13 (ribosomal protein L13)
- RPL27A (ribosomal protein L27a)
- RPS8 (ribosomal protein S8)
- G3BP2 (G3BP stress granule assembly factor 2)
- RPSA (ribosomal protein SA)
- RPL18 (ribosomal protein L18)
- EEF1G (eukaryotic translation elongation factor 1 gamma)
- RPS21 (ribosomal protein S21)
- RPS20 (ribosomal protein S20)
- BTF3 (basic transcription factor 3)
- DIMT1 (DIM1 rRNA methyltransferase and ribosome maturation factor)
- RPS27A (ribosomal protein S27a)
- NPM3 (nucleophosmin/nucleoplasmin 3)
- SRPK1 (SRSF protein kinase 1)
- HADHA (hydroxyacyl-CoA dehydrogenase trifunctional multienzyme complex subunit alpha)
